Organism: Candidozyma auris
Source: Gene Ontology annotations
Aspect: cellular component
Evidence codes: IEA electronic annotation

Genes annotated directly (2):
- CJI97_004737: part of, IEA
- CJI97_005323: part of, IEA

GO term: PCNA complex
A protein complex composed of three identical PCNA monomers, each comprising two similar domains, which are joined in a head-to-tail arrangement to form a homotrimer. Forms a ring-like structure in solution, with a central hole sufficiently large to accommodate the double helix of DNA. Originally characterized as a DNA sliding clamp for replicative DNA polymerases and as an essential component of the replisome, and has also been shown to be involved in other processes including Okazaki fragment processing, DNA repair, translesion DNA synthesis, DNA methylation, chromatin remodeling and cell cycle regulation.
Identifier: GO:0043626
Synonyms: PCNA homotrimer; proliferating cell nuclear antigen complex
Parent terms: is a DNA polymerase processivity factor complex; is a nuclear protein-containing complex
